response to testosterone
Macaca mulatta, Gene Ontology annotations

Any process that results in a change in state or activity of a cell or an organism (in terms of movement, secretion, enzyme production, gene expression, etc.) as a result of a testosterone stimulus.

Identifier: GO:0033574
Synonyms: response to testosterone stimulus
Parent terms: is a response to lipid; is a response to ketone
Child terms with annotated genes: cellular response to testosterone stimulus (2)
Aspect: biological process
Evidence codes: IBA biological aspect of ancestor; IEA electronic annotation; ISS sequence or structural similarity

Genes annotated directly (3):
- AR (androgen receptor): involved in, IEA
- AARD (alanine and arginine rich domain containing protein): involved in, IBA
- NKX3-1 (NK3 homeobox 1): involved in, IEA; ISS

Further genes annotated to more specific terms (1):
SPP1
